# Tryptoline

Organism: Homo sapiens
Source: DSigDB
Evidence: PubChem bioassay activity

Targets (2):
- APOBEC3G (apolipoprotein B mRNA editing enzyme catalytic subunit 3G): Average IC50 84.25 uM
- PLA2G3 (phospholipase A2 group III)
